Organism: Homo sapiens
Source: miEAA, NPInter mature

microRNAs (8):
- hsa-miR-1302
- hsa-miR-1909-3p
- hsa-miR-3120-3p
- hsa-miR-371a-3p
- hsa-miR-4298
- hsa-miR-873-5p
- hsa-miR-877-3p
- hsa-miR-891a-5p

microRNA set: AP1M1
